# lipid droplet

Organism: Candida dubliniensis CD36
Source: Gene Ontology annotations
Aspect: cellular component
Evidence codes: IEA electronic annotation

An intracellular non-membrane-bounded organelle comprising a matrix of coalesced lipids surrounded by a phospholipid monolayer. May include associated proteins.

Genes annotated directly (1):
- CD36_16740 (uncharacterized protein): located in, IEA

Identifier: GO:0005811
Synonyms: adiposome; lipid body; lipid particle
Parent terms: is a intracellular membraneless organelle
